Organism: Danio rerio
Source: Gene Ontology annotations
Aspect: molecular function
Evidence codes: IBA biological aspect of ancestor; IEA electronic annotation

Genes annotated directly (2):
- sdsl (serine dehydratase-like): enables, IEA; IBA
- srr (serine racemase): enables, IEA

GO term: L-serine ammonia-lyase activity
Catalysis of the reaction: L-serine = pyruvate + NH4+.
Identifier: GO:0003941
Synonyms: L-serine deaminase activity; L-serine hydro-lyase (deaminating) activity
Parent terms: is a ammonia-lyase activity
